# Bilateral fetal pyelectasis

Organism: Homo sapiens
Source: Human Phenotype Ontology gene annotations

A bilateral form of fetal pyelectasis.

Genes with this phenotype in their diseases (3):
- EMILIN1 (elastin microfibril interfacer 1): arterial tortuosity-bone fragility syndrome (OMIM:620908, 2/2)
- FH (fumarate hydratase): fumaric aciduria (OMIM:606812, 1/2)
- PIGA (phosphatidylinositol glycan anchor biosynthesis class A): multiple congenital anomalies-hypotonia-seizures syndrome 2 (OMIM:300868, 1/2)

Identifier: HP:0011129
Synonyms: Bilateral fetal pyelectasia; Bilateral foetal pyelectasia; Bilateral foetal pyelectasis
Parent terms: is a Fetal pyelectasis
